# ectopic thymus

Organism: Mus musculus
Source: Mouse Genome Informatics, Mammalian Phenotype annotations of single-gene genotypes

ectopic location of the thymus primordium, which normally resides in the superior mediastinum and lower part of the neck

Genes whose perturbation gives this phenotype (8):
- Pbx1 (pre B cell leukemia homeobox 1): Pbx1<tm1Mlc>/Pbx1<tm1Mlc> PMID:11566859; Pbx1<em1Dunw>/Pbx1<em1Dunw> PMID:31625560
- Ednra (endothelin receptor type A): Ednra<tm1Ywa>/Ednra<tm1Ywa> PMID:9449664
- Chd7 (chromodomain helicase DNA binding protein 7): Chd7<Gt(RRR136)Byg>/Chd7<+> PMID:19855134
- Pax3 (paired box 3): Pax3<tm1(FOXO1A)Gcg>/Pax3<+> PMID:12242297
- Wbp11 (WW domain binding protein 11): Wbp11<em1Gcha>/Wbp11<+> PMID:33276377
- Pax9 (paired box 9): Pax9<tm1Rbal>/Pax9<tm1Rbal> PMID:34615475
- Vegfa (vascular endothelial growth factor A): Vegfa<tm1Pec>/Vegfa<tm1Pec> PMID:12539040
- Ripply3 (ripply transcriptional repressor 3): Ripply3<tm1Sjt>/Ripply3<tm1Sjt> PMID:21177346

Identifier: MP:0003007
Parent terms: is a abnormal thymus morphology
